Organism: Homo sapiens
Source: Enrichr library Reactome 2022
Set type: genes taking part in a curated pathway
Resource: https://reactome.org/download-data

Genes (51):
BTRC CD4 PSMA1 PSMA2 PSMA3 PSMA4 PSMA5 PSMA6 PSMA7 PSMA8 PSMB1 PSMB10 PSMB11 PSMB2 PSMB3 PSMB4 PSMB5 PSMB6 PSMB7 PSMB8 PSMB9 PSMC1 PSMC2 PSMC3 PSMC4
PSMC5 PSMC6 PSMD10 PSMD11 PSMD12 PSMD13 PSMD14 PSMD2 PSMD3 PSMD4 PSMD5 PSMD6 PSMD7 PSMD8 PSMD9 PSME1 PSME2 PSME3 PSME4 PSMF1 RPS27A SEM1 SKP1 UBA52 UBB
UBC

Gene set: Vpu Mediated Degradation Of CD4 R-HSA-180534
